Organism: Mus musculus
Source: Alliance of Genome Resources disease annotations
Evidence codes: IEA electronic annotation

Associated genes (1):
- Jagn1 (jagunal vesicle mediated transporter 1): implicated via orthology, IEA based on JAGN1 (Hsa)

Disease: severe congenital neutropenia 6
A severe congenital neutropenia that has material basis in homozygous or compound heterozygous mutation in the JAGN1 gene on chromosome 3p25.3.
Identifier: DOID:0112134
Synonyms: autosomal recessive severe congenital neutropenia due to JAGN1 deficiency; SCN6; severe congenital neutropenia 6, autosomal recessive
Parent terms: is a severe congenital neutropenia; is a autosomal recessive disease
